Organism: Drosophila melanogaster
Source: TFLink, small- and large-scale evidence

Targets (9):
CG5541, CG8079, phyl, CG2993, sgll, mRpL23, ac, erm, mRpL41

Transcription factor: E(spl)m7-HLH (Enhancer of split m7, helix-loop-helix)
